ZBTB26 (zinc finger and BTB domain containing 26)
Homo sapiens, ChEA3 tissue library, prostate

Content: genes co-expressed with the factor in samples of this tissue

Co-expressed genes (300):
SPIN3, TBCEL, PCMTD2, SPIN1, CASD1, TSTD2, ZNF24, ZNF510, POLR2M, CHIC1, DCTN4, ZNF260, PTAR1, ETNK1, GABPA, RHOT1, ZDHHC21, MATR3, ZBTB6, FAM76B, TRIQK, FAM199X, ZNF189, ZNF770, MBTD1,
ATP11B, ZNF664, RBM18, KLHL9, UBXN2B, MIER3, RAB8B, MARCHF6, CUL5, TAF9B, SLC25A46, PCMTD1, EPB41L4B, ZNF181, CAAP1, ADAM10, SMAD5, ZNF146, HDHD2, TVP23B, CD164, SLC25A36, ICE2, TMEM168, SNAPC3,
TMEM263, CMTR2, JADE3, ZBTB33, ARL5A, TMEM123, WWP1, NBR1, RLIM, RANBP6, CUL4B, DDX6, FKTN, ECPAS, HACD2, YTHDC2, FBXL3, ZNF148, LMBRD2, AK3, PRRC1, PEX2, XPA, SP3, SLC35F5,
ATP7A, PABIR1, UBXN7, SLC30A9, LYPLA1, RCBTB1, ELMOD2, APPBP2, RC3H2, EIF3E, PRPF39, KLHL28, TRAPPC6B, TIGD7, PANK3, GUCY1A1, ERLIN2, CREBZF, PHF6, CFAP97, ARB2A, PDCL, ZNF582, RB1CC1, TM9SF3,
AKAP11, TMED7, ETFRF1, SNX16, CNOT6, SPAST, GOLGA1, G3BP2, SRSF6, LANCL1, KMT5B, UBE2E1, BTBD1, ZFYVE16, TCEA1, ARMCX3, BPNT2, RAB14, ZNF354C, RRM2B, FRG1BP, APH1B, TBL1XR1, ZHX1, ENPP4,
ATE1, TMEM167A, ADNP, BBS10, MTX3, DDX3X, NUFIP2, PURB, RAB11A, ZNF229, STRBP, CLCN3, DNAJB14, ZNF449, TP53INP1, KLHL23, PPM1A, DYNLT2, DHX40, CARNMT1, NFXL1, RPL26, HCFC2, TDRP, SLC25A40,
CDK19, HNRNPH2, ZNF84, XIAP, FAM8A1, RIMOC1, DENND4C, PRKAA1, FBXL4, MOB1B, GPR107, FAM168B, HDAC8, IREB2, SUZ12, KCTD20, CDC50A, ZNF658B, COQ7, RPS6, RABGAP1, CNOT8, RCHY1, COX11, CCDC117,
IFNAR1, DCAF17, TXNDC16, TMEM135, RBM12B, FMR1, DCUN1D1, ASB7, SPIN4, LYSMD3, PPP6C, ZBTB44, FAM114A2, CPSF6, IPO8, PPP1CB, CEP70, ARMCX5, DLG3, ZNF420, ANKRD46, MMGT1, RAB39B, PHF10, POLI,
SCARB2, MBTPS2, TRIM23, RNF38, RRN3, ZNF92, UBFD1, UBE3A, TMTC4, TSLIG3B, ATP2C1, EIF1AX, FAR1, SINHCAF, CPD, SERINC3, RCN2, USP45, FBXO3, WDR5B, VAMP7, SEC23IP, RBAK, ISCA1, MMUT,
FAM13B, TRMO, PGGT1B, SNX4, SGPP1, GABRB3, RAD23B, ZNF614, SELENOI, IMMP2L, C6orf120, ZNF138, RAD17, IKZF5, ZNF75D, SS18L1, SCOC, IMPACT, ZBTB5, ZFAND6, FUBP3, AGGF1, TMX3, TMED2, TWF1,
SMU1, NUP58, IMPA1, OSTCP1, SP4, AMD1, SNX30, SMARCE1, ZC2HC1A, CAPN7, FBXW2, EXOC5, LMAN1, RBM12, MED23, PREPL, NR1D2, DCAF10, GTPBP10, NAPB, SLC39A6, ZBTB34, PPP2R5C, ARFIP1, PI4K2B,
NFYB, NCBP1, C5orf24, ST13, GNPDA2, PAIP1, ERI2, ZSCAN23, VN1R83P, ZNF780B, STEAP2, ARHGAP6, FAM185A, DNAJC25-GNG10, PAFAH1B1, ZNF252P, FAM218A, AGTPBP1, BAG4, EXOSC3, SAYSD1, MAP3K2, ZNF443, NT5DC1, ZNF559-ZNF177
